NAD catabolic process (GO:0019677)
Danio rerio, FishEnrichr library GO Biological Process GeneRIF Predicted zscore

Set type: genes predicted for the term from their co-expression with genes already linked to it

Genes (78):
abrab, ly86, arl13b, ndel1b, reep6, spi1b, klf2b, grk5, gadd45aa, fgf1a, sigirr, egfra, selp, pax1b, dzip1l, gnb1a, cldnb, mical2b, foxq1a, nocta, hs3st1l2, casp8, fam49a, map1b, nr5a1a,
kcnj13, tcf21, nqo1, sqstm1, pcdh15a, cd180, pth4, erg, fli1rs, mmp25b, gcgrb, pmaip1, foxg1a, scinlb, insm1a, il6r, slc12a10.2, cebpa, bbs7, dnaaf11, hif1aa, ostn, mcu, casp3a, upk3b,
mtf1, mul2, xbp1, slc30a10, ifng1r, thraa, avpr1ab, mef2b, il1b, smad7, mpx, gas7a, mbd4, elovl5, prune2, rac2, marchf8, aicda, slc4a1b, wasb, cebp1, trib3, amh, cyp21a2, sting1,
fgf23, vipas39, cxcl8a
